# Kidney-L3-Descending Thin Limb Type 3

Organism: Homo sapiens
Source: Enrichr library Azimuth 2023
Set type: marker genes of a cell type
Resource: https://azimuth.hubmapconsortium.org/

Genes (9):
- ARHGAP29 (Rho GTPase activating protein 29)
- BICC1 (BicC family RNA binding protein 1)
- COL4A3 (collagen type IV alpha 3 chain)
- FOXP2 (forkhead box P2)
- MAGI2 (membrane associated guanylate kinase, WW and PDZ domain containing 2)
- MYO9A (myosin IXA)
- NEBL (nebulette)
- PAX8 (paired box 8)
- PTPN14 (protein tyrosine phosphatase non-receptor type 14)
